Organism: Homo sapiens
Source: ChEA3 tissue library, adipose
Content: genes co-expressed with the factor in samples of this tissue

Co-expressed genes (300):
ZNF28 ZNF845 DGCR5 ARHGAP11B FAM86B3P RP11-69H7.2 SPDYE6 MRPS31P5 UBE2Q2P16 ZNF551 LIMD1 GUSBP1 RP11-212P7.1 RP11-226E21.4 DISC1 ZNF14 RBBP4P1 ANKRD42 NBPF12 L3MBTL3 ABHD11 GALNT11 DUSP28 BSN ZNF234
STARD5 WFDC11 MNAT1 GCNT2 KNOP1 SPATA31C1 GRK4 NXF3 GPN2 CTSV DDI2 LAT SIRPB2 CALM2P2 DNAJB5P1 ESYT3 RP11-490H24.5 KRT8P15 RP11-608O8.2 RSU1P1 SHLD2P2 TOX4P1 RP11-134E15.2 CTC-329H14.1 NLRP12
GLRX3P2 TMC1 RP11-288G3.3 RP5-837J1.1 AC012512.1 ABHD17AP4 ENPP7P9 SUPT16HP1 RP11-889L3.1 MOV10L1 GLUD2 TANC2 MED23 AC004980.7 RALGPS1 OTOGL UBE2HP1 RP11-468E2.2 RP11-411B6.6 SLC35D4 TSSK6 RAG1 PHLPP2 FZD3 ZNF438
CD38 SP6 SUGT1 MANSC1 CGAS EPHA1 ZNF77 TCAP CATSPERH FAM220A HSD3BP5 HAPSTR1 TRAPPC8 ZNF252P ZNF585A LMTK2 LMBR1 NEU3 LRIG2 CTD-3092A11.1 ZNF324 PLCL2 ZNF8 TMC2 RAC1P2
EIF4ENIF1 SNHG33 ZNF689 PHF6 ZNF322 DNAJB12 DUSP19 SYT2 TMEM130 FKBP9P1 R3HCC1L FLVCR1 TTC4 CHD7 VTI1A ZNF391 PM20D2 DNAAF10 CEP295 C2orf42 SRRD ZNF432 PALM2AKAP2 PARP11 TBC1D31
TTBK2 MROH8 KCTD6 PDZK1IP1 ZNF654 PPP2R2D PARGP1 TTC13 KIF27 ST7 FAM229B MITD1 ZNF653 HEMGN ALG10 ATP7A L3HYPDH CTNNA2 TANGO2 SMIM31 NSUN4 MAP3K1 DFFA RP11-15H20.8 TERF1
ZNF525 CST7 ZNF154 FER1L5 COQ7 DLGAP2 FAM91A1 DIPK2A MTERF1 PAQR5 WDR35 GUSBP2 PKD2L2 ARHGAP18 BLOC1S5 RWDD2A CSNK1G1 ZNF729 TAOK1 ZNF969P HOXA3 FRRS1L TUNAR ELOA ZNF468
ZNF721 NBPF1 ZNF702P RP11-507M3.1 ZNF765 RP11-308D16.2 TTC6 SMIM8 ZNF19 AC093642.5 TPTE2P2 DPY19L4 TSGA13 GPR37L1 MED6 ACTR8 SCN1A INSL6 CDYL2 CSPG4P12 CLK3 ZRANB1 UIMC1 IPO5P1 IFT38
ACTR5 RP11-505K9.4 IQANK1 RP11-458D21.5 PEX5L RP5-1059H15.1 SRA1 SRARP RGS8 ZNF790 ZC3H12B PARG RP11-506B6.7 DNM1P46 ZNF718 RRN3P2 ARHGEF38 STON1-GTF2A1L EAF1 ADAM21 SNX18P26 VSTM2A ZNF701 PRIM2 SHISAL2A
HSPA4L ZNF202 RP11-1277A3.2 TRIM17 NDC80 OFD1P6Y CASP8AP2 NHSL1 FUT4 RP11-52B19.10 BMS1P2 NFATC3 BMS1P4 RP11-15B24.5 LRRC37A15P RP11-353N4.5 POLB RPL23AP18 AKAP17BP ANKRD44 SUGT1P3 ARK2N RP11-481L19.3 TIMM23B SANBR
TMEM191C ATP11B RUNDC3A KCNJ13 SPDYE1 AGGF1 PTEN FBXL13 LSM5 C2orf68 ROCK1P1 ADAM20P1 ANKRD20A5P TMEM238L BCS1L DDN GABRG3 CFAP47 CSPG4P10 TMEM247 CTD-2331H12.8 ALG1L2 BMS1 LINC00674 RP11-515E23.1
RP11-495P10.10 GPR61 FADS2B PPP1R2P4 SYNJ2BP-COX16 STK3 SPECC1L-ADORA2A AC092835.2 RP11-260N14.1 CCDC175 TMEM216 ENPP7P5 BMS1P17 SLC71A3P RETNLB ZNF816 CYP17A1 BMS1P7 SYT16 TAS2R12P LCT DUXAP9 CTD-2562G15.2 MGAM2 RPL13P6

Transcription factor: ZNF813 (zinc finger protein 813)
